Organism: Bos taurus
Source: Gene Ontology annotations
Aspect: biological process
Evidence codes: IEA electronic annotation; ISS sequence or structural similarity

Genes annotated directly (3):
- HOOK3 (hook microtubule tethering protein 3): involved in, ISS
- SEPTIN14 (septin 14): involved in, ISS
- FHIP1B (FHF complex subunit HOOK interacting protein 1B): involved in, ISS

Genes annotated directly: involved in, IEA (4):
- HOOK1 (hook microtubule tethering protein 1)
- AKTIP (AKT interacting protein)
- RNF26 (ring finger protein 26)
- HOOK2 (hook microtubule tethering protein 2)

GO term: protein localization to perinuclear region of cytoplasm
A process in which a protein is transported to, or maintained in, a location within the perinuclear region of the cytoplasm.
Identifier: GO:1905719
Synonyms: protein localisation in perinuclear region of cytoplasm; protein localisation to perinuclear region of cytoplasm; protein localization in perinuclear region of cytoplasm; protein localization to perinuclear cytoplasm
Parent terms: is a intracellular protein localization
